Organism: Homo sapiens
Source: Gene Ontology annotations
Aspect: cellular component
Evidence codes: IBA biological aspect of ancestor; IDA direct assay; IEA electronic annotation; IPI physical interaction; ISS sequence or structural similarity; NAS non-traceable author statement; TAS traceable author statement

Genes annotated directly (13):
- TREX1 (three prime repair exonuclease 1): part of, IEA
- KRTCAP2 (keratinocyte associated protein 2): part of, IDA PMID:22467853; IDA PMID:28860277; NAS PMID:31831667; IEA
- DDOST (dolichyl-diphosphooligosaccharide--protein glycosyltransferase non-catalytic subunit): part of, IDA PMID:22467853; IPI PMID:31831667; NAS PMID:31831667; IDA PMID:9642163; 2 more
- STT3B: part of, TAS PMID:19167329; IDA PMID:22467853; TAS PMID:22607976; IPI PMID:31831667; 3 more
- TUSC3 (tumor suppressor candidate 3): part of, IDA PMID:15835887; IPI PMID:31831667; IBA; IEA
- RPN2 (ribophorin II): part of, IPI PMID:31831667; NAS PMID:31831667; IDA PMID:9642163; IEA; 1 more
- OSTC: part of, IDA PMID:15835887; IDA PMID:28860277; NAS PMID:31831667; IEA; 1 more
- RPN1 (ribophorin I): part of, IPI PMID:31831667; NAS PMID:31831667; IDA PMID:9642163; IBA; 1 more
- MAGT1 (magnesium transporter 1): part of, IDA PMID:15835887; IDA PMID:25135935; IPI PMID:31831667; IBA; 1 more
- STT3A: part of, TAS PMID:19167329; IDA PMID:22467853; NAS PMID:31831667; ISS; 1 more
- DAD1 (defender against cell death 1): part of, IDA PMID:22467853; IPI PMID:31831667; NAS PMID:31831667; IEA; 2 more
- OST4: part of, IDA PMID:23606741; IPI PMID:31831667; NAS PMID:31831667; IBA
- TMEM258 (transmembrane protein 258): part of, IDA PMID:26472760; IPI PMID:31831667; NAS PMID:31831667; IEA

GO term: oligosaccharyltransferase complex
A protein complex that is found in the endoplasmic reticulum membrane of eukaryotes and transfers lipid-linked oligosaccharide precursor to asparagine residues on nascent proteins. The complex includes at least eight non-identical subunits. Different forms of the complex containing distinct subunits have been detected in mammals.
Identifier: GO:0008250
Synonyms: oligosaccharyl transferase complex; OST complex
Parent terms: is a membrane protein complex; is a endoplasmic reticulum protein-containing complex; is a transferase complex; part of endoplasmic reticulum membrane
Child terms with annotated genes: oligosaccharyltransferase complex A (9); oligosaccharyltransferase complex B (8)
